response to L-phenylalanine derivative
Mus musculus, Gene Ontology annotations

Any process that results in a change in state or activity of a cell or an organism (in terms of movement, secretion, enzyme production, gene expression, etc.) as a result of a L-phenylalanine derivative stimulus.

Identifier: GO:1904386
Parent terms: is a response to nitrogen compound
Child terms with annotated genes: response to thyroxine (6); cellular response to L-phenylalanine derivative (2)
Aspect: biological process
Evidence codes: IEA electronic annotation

Genes annotated directly (1):
- Ppp1r9b (protein phosphatase 1, regulatory subunit 9B): involved in, IEA

Further genes annotated to more specific terms (6):
Crls1, F7, Gclc, Gclm, Hspa9, Tomm70a
